# GO0032007 negative regulation of tor signaling cascade

Organism: Mus musculus
Source: miEAA, miRWalk GO mature

microRNAs (14):
- mmu-miR-149-5p
- mmu-miR-181a-5p
- mmu-miR-195a-5p
- mmu-miR-199a-5p
- mmu-miR-221-3p
- mmu-miR-26a-5p
- mmu-miR-30e-5p
- mmu-miR-324-3p
- mmu-miR-340-5p
- mmu-miR-34a-5p
- mmu-miR-449a-5p
- mmu-miR-7b-5p
- mmu-miR-9-5p
- mmu-miR-93-5p
